CDP-diacylglycerol biosynthesis II
Mus musculus, MouseCyc, ConsensusPathDB

Genes (12):
- Agpat1 (1-acylglycerol-3-phosphate O-acyltransferase 1)
- Agpat2 (1-acylglycerol-3-phosphate O-acyltransferase 2)
- Agpat3 (1-acylglycerol-3-phosphate O-acyltransferase 3)
- Agpat4 (1-acylglycerol-3-phosphate O-acyltransferase 4)
- Agpat5 (1-acylglycerol-3-phosphate O-acyltransferase 5)
- Cds1 (CDP-diacylglycerol synthase 1)
- Cds2 (CDP-diacylglycerol synthase 2)
- Gpam (glycerol-3-phosphate acyltransferase, mitochondrial)
- Gpat2 (glycerol-3-phosphate acyltransferase 2, mitochondrial)
- Gpat3 (glycerol-3-phosphate acyltransferase 3)
- Gpat4 (glycerol-3-phosphate acyltransferase 4)
- Lpcat4 (lysophosphatidylcholine acyltransferase 4)
